DNA-binding transcription repressor activity
Gallus gallus, Gene Ontology annotations

A DNA-binding transcription factor activity that represses or decreases the transcription of specific gene sets.

Identifier: GO:0001217
Parent terms: is a DNA-binding transcription factor activity
Child terms with annotated genes: DNA-binding transcription repressor activity, RNA polymerase II-specific (165)
Aspect: molecular function
Evidence codes: IEA electronic annotation

Genes annotated directly: enables, IEA (8):
- E2F7 (E2F transcription factor 7)
- E2F8 (E2F transcription factor 8)
- HES1 (hes family bHLH transcription factor 1)
- HIF1A (hypoxia inducible factor 1 alpha subunit)
- HSF5 (heat shock transcription factor 5)
- RARA (retinoic acid receptor alpha)
- TWIST1 (twist family bHLH transcription factor 1)
- ZBTB7B (zinc finger and BTB domain containing 7B)

Further genes annotated to more specific terms (162):
MNT ZNF131 HOXB13 CREB3L1 HSF1 TCF7L2 PRDM12 HEY1 HIVEP1 NFE2L1 PPARG GSC PROX1 HESX1 ASCL4 FOXP4 SOX30 CDX2 BHLHE40 VAX1 LOC107053919 E2F6 NR2F2 ZNF467 DEAF1
A0A8V0XME4 PRDM2 HOXD9 PAX6 CTCF INSM2 MXI1 E4F1 MSX1 SREBF2 KLF8 NFKB1 HAND1 POU4F2 ZBTB46 ETS2 ZFHX3 MAX HINFP A0A8V1A7R6 BHLHE41 FERD3L PURA ZBTB24 SMAD5
A0A8V0ZEX7 NFIL3 TFEC FOXO1 LOC107048990 ASCL2 SATB1 SP3 ZNF750 PRRX1 BACH2 ETV7 IKZF5 TFAP2C ARX FOXQ1 NR2F1 DACH1 GATA3 NR1D2 ETV3 ZBTB17 FOXP1 NR3C1 HHEX
CUX2 A0A8V0YFC0 PRDM5 ZBTB8A ZNF800 ZNF76 NR1D1 PROX2 ZNF148 KCNIP3 ASCL1 NKX6-3 GTF2IRD1 HIC1 A0A8V0XFM8 P79775 PPP1R36 ZNF7L ZBTB18 ZEB1 ZGPAT OVOL3 A0A8V0YYW8 ZBTB26 A0A8V0X3P4
PRDM1 ZBTB5 AEBP1 A0A8V0YNK0 TCF21 TBX21 NKX3-2 BATF3 HEYL YY2 TCF3 TBX2 EN1 ZC3H6 MYC FEZF1 PPARA SAMD7 NR2F6 MXD3 KLF12 IRX2 ZEB2 ZC3H4 JUN
IRX1 ZBTB21 BCL11A IRF8 BACH1 FOXK2 ELK3 ZBTB14 FOXK1 TGIF2 ZNF536 FEZF2 NFX1 MLXIPL GLIS1 NFATC2 PRDM16 OTP TBX15 TCFL5 SKIL GFI1 ZBTB34 VSX2 NKX6-2
TGIF1 FOXP2 ZBTB32 ZBTB20 POU4F1 TBX3 BCL6 NFATC3 GLIS2 GFI1B REST ZNF652
